Organism: Homo sapiens
Source: MSigDB 2026.2.Hs, GO biological process

Members (39):
- PHF5A (PHD finger protein 5A)
- SNRNP35 (small nuclear ribonucleoprotein U11/U12 subunit 35)
- SF3B4 (splicing factor 3b subunit 4)
- SNRPD1 (small nuclear ribonucleoprotein D1 polypeptide)
- PRPF8 (pre-mRNA processing factor 8)
- SCNM1 (sodium channel modifier 1)
- SNRPF (small nuclear ribonucleoprotein polypeptide F)
- PRPF18 (pre-mRNA processing factor 18)
- EFTUD2 (elongation factor Tu GTP binding domain containing 2)
- SNRPD3 (small nuclear ribonucleoprotein D3 polypeptide)
- SNRNP25 (small nuclear ribonucleoprotein U11/U12 subunit 25)
- PRPF4 (pre-mRNA splicing tri-snRNP complex factor PRPF4)
- SNRPE (small nuclear ribonucleoprotein polypeptide E)
- PDCD7 (programmed cell death 7)
- PRP4K (pre-mRNA processing factor kinase PRP4K)
- SF3B3 (splicing factor 3b subunit 3)
- SF3B1 (splicing factor 3b subunit 1)
- SNRNP40 (small nuclear ribonucleoprotein U5 subunit 40)
- SF3B2 (splicing factor 3b subunit 2)
- SNU13 (small nuclear ribonucleoprotein 13)
- ZMAT5 (zinc finger matrin-type 5)
- PRPF31 (pre-mRNA processing factor 31)
- SF3B6 (splicing factor 3b subunit 6)
- PRPF3 (pre-mRNA processing factor 3)
- TXNL4B (thioredoxin like 4B)
- SNRPG (small nuclear ribonucleoprotein polypeptide G)
- SNRPD2 (small nuclear ribonucleoprotein D2 polypeptide)
- ISY1 (ISY1 spliceosome associated protein)
- SF3B5 (splicing factor 3b subunit 5)
- SNRPB (small nuclear ribonucleoprotein polypeptides B and B1)
- SNRNP48 (small nuclear ribonucleoprotein U11/U12 subunit 48)
- DDX23 (DEAD-box helicase 23)
- YJU2 (YJU2 splicing factor homolog)
- PRPF6 (pre-mRNA processing factor 6)
- SNRNP200 (small nuclear ribonucleoprotein U5 subunit 200)
- XAB2 (XPA binding protein 2)
- SART1 (spliceosome associated factor 1, recruiter of U4/U6.U5 tri-snRNP)
- CENATAC (centrosomal AT-AC splicing factor)
- USP39 (ubiquitin specific peptidase 39)

Gene list: GOBP_SPLICEOSOMAL_CONFORMATIONAL_CHANGES_TO_GENERATE_CATALYTIC_CONFORMATION
spliceosomal conformational changes to generate catalytic conformation
Exact source: GO:0000393
